Pathway: alpha-linolenic acid metabolic pathway
Species: Homo sapiens
Database: Rat Genome Database Pathway Ontology annotations
Description: Those enzymatic reactions involved in the synthesis, utilization or degradation of alpha-linolenic acid - an unsaturated omega-3 fatty acid. Alpha-linolenic acid is an essential fatty acid that humans and other animals cannot synthesize and must obtain from diet.
Identifier: PW:0001158
Parent terms: is a fatty acid metabolic pathway
Evidence codes: EXP inferred from experiment

Genes annotated directly: EXP from SMPDB (5):
FADS1 PLA2G4B FADS2 ELOVL4 ELOVL5
